Gene set: Looking for EDS and Schizophrenia linkers
Species: Homo sapiens
Database: Enrichr library Enrichr Users Contributed Lists 2020
Set type: gene lists contributed by users
Resource: https://maayanlab.cloud/Enrichr

Genes (54):
- FBN1 (fibrillin 1)
- MYH7 (myosin heavy chain 7)
- RET (ret proto-oncogene)
- STK11 (serine/threonine kinase 11)
- TP53 (tumor protein p53)
- MYH11 (myosin heavy chain 11)
- KCNH2 (potassium voltage-gated channel subfamily H member 2)
- PRKAG2 (protein kinase AMP-activated non-catalytic subunit gamma 2)
- RB1 (RB transcriptional corepressor 1)
- MYL2 (myosin light chain 2)
- TNNI3 (troponin I3, cardiac type)
- PTEN (phosphatase and tensin homolog)
- KCNQ1 (potassium voltage-gated channel subfamily Q member 1)
- MLH1 (mutL homolog 1)
- TSC1 (TSC complex subunit 1)
- NF2 (NF2, moesin-ezrin-radixin like (MERLIN) tumor suppressor)
- TMEM43 (transmembrane protein 43)
- APOB (apolipoprotein B)
- TNNT2 (troponin T2, cardiac type)
- VHL (von Hippel-Lindau tumor suppressor)
- SDHD (succinate dehydrogenase complex subunit D)
- WT1 (WT1 transcription factor)
- RYR1 (ryanodine receptor 1)
- MSH2 (mutS homolog 2)
- LMNA (lamin A/C)
- CACNA1S (calcium voltage-gated channel subunit alpha1 S)
- MYL3 (myosin light chain 3)
- GLA (galactosidase alpha)
- TGFBR1 (transforming growth factor beta receptor 1)
- COL3A1 (collagen type III alpha 1 chain)
- DSG2 (desmoglein 2)
- DSP (desmoplakin)
- MYLK (myosin light chain kinase)
- SDHAF2 (succinate dehydrogenase complex assembly factor 2)
- PMS2 (PMS1 homolog 2, mismatch repair system component)
- TPM1 (tropomyosin 1)
- PCSK9 (proprotein convertase subtilisin/kexin type 9)
- PKP2 (plakophilin 2)
- MSH6 (mutS homolog 6)
- TGFBR2 (transforming growth factor beta receptor 2)
- MEN1 (menin 1)
- BRCA2 (BRCA2 DNA repair associated)
- RYR2 (ryanodine receptor 2)
- SDHC (succinate dehydrogenase complex subunit C)
- SCN5A (sodium voltage-gated channel alpha subunit 5)
- ACTC1 (actin alpha cardiac muscle 1)
- ACTA2 (actin alpha 2, smooth muscle)
- TSC2 (TSC complex subunit 2)
- MUTYH (mutY DNA glycosylase)
- SDHB (succinate dehydrogenase complex iron sulfur subunit B)
- LDLR (low density lipoprotein receptor)
- DSC2 (desmocollin 2)
- MYBPC3 (myosin binding protein C3)
- SMAD3 (SMAD family member 3)
